ROCR (regulator of chondrogenesis RNA)
Homo sapiens, LncTarD

Positively regulated targets (1):
- SOX9 (SRY-box transcription factor 9): Triple-negative breast cancer, interact with protein, cell proliferation(+); PMID 31690584
